# PMC5515741-medi-96-e7264-s001.xlsx-up-regulated DEGs-SIM2

Organism: Homo sapiens
Source: Enrichr library Rummagene signatures
Set type: gene sets mined from supplementary tables of open-access papers
Resource: https://rummagene.com/

Labelled up (141):
CYP2J2, RAB3B, CLDN8, ERG, GMDS, TMTC4, EDEM3, RALGAPA2, KCNG3, PLA2G7, GRPR, MGST1, GGCT, HPN, SLC45A2, TMEM178A, TDRD1, MAP2K6, TOP2A, KCNH8, HOXC6, ACSM3, TSPAN1, DNAH5, PTPRN2,
GUCY1A1, CACNA1D, PCSK6, ENTPD5, MIPEP, H3C13, FOLH1, PDE3B, PLA1A, TFF3, IQGAP2, BEND4, PTPRT, SH3RF1, NPY4R2, RGS10, DLX1, TBC1D4, SPOCK1, ACSM1, TMEFF2, ELAVL2, FMO5, SERPINE1, FOSB,
FFAR2, GOLM1, PDIA5, GJB1, CRISP3, FOLH1B, ATP8A2, SDK1, GABRB3, CAMKK2, TRIM36, NPY, UAP1, COL28A1, HLA-DMB, SPON2, FABP5, STEAP2, TMSB15A, NPY4R, MAL2, MBOAT2, EPCAM, RIPK2, MS4A8,
OR51E1, PCDHGB1, GCNT1, AMACR, OR51F2, TUT7, OR51T1, H3C14, SLC38A11, LRIG1, OR51A7, SLC27A2, PAICS, LYPLA1, ELOVL2, H3C15, TCIM, ZDHHC9, COLEC12, BAMBI, MYBPC1, ODC1, RAP1GAP, GALNT7, TAF1D,
HSPD1, FNIP2, STEAP1B, F5, VSTM2L, PPM1E, FASN, GDF15, CADM1, STEAP4, SPP1, ARHGEF38, SCIN, EGR2, PYCR1, ABCC4, SERPINA3, MYO6, STEAP1, NETO2, EGR3, SLC43A1, SMPDL3B, TSPAN13, OCLN,
ACACA, DNAJC10, TP53INP1, GPR160, DAPK1, SLC10A5, ATP8A1, NAMPT, BICD1, LOX, MTHFD2, GNL3, ZNF217, FABP5P3, CENPN, TRIB1

Study: PMC5515741
